Organism: Homo sapiens
Source: MSigDB C2, Enrichment Map gene sets

Genes (8):
PRKAR1A, ADCY1, EZR, ADRB2, PRKACG, NHERF1, PRKAR1B, CFTR

Pathway: BIOCARTA_CFTR_PATHWAY
